microRNA set: negative regulation of neutrophil degranulation (GO:0043314)
Species: Mus musculus
Database: miEAA, GO Annotations indirect mature

microRNAs (8):
mmu-miR-24-3p mmu-miR-758-3p mmu-miR-9-5p mmu-miR-34b-5p mmu-miR-126a-3p mmu-miR-155-5p mmu-miR-26a-5p mmu-miR-126a-5p
